Organism: Homo sapiens
Source: Harmonizome dataset GeneSigDB Published Gene Signatures
Set type: PubMedID
Association: gene-PubMedID associations by PubMedID of publication reporting gene signature
Measurement: association by data aggregation

Genes (87):
MTAP, ZNF367, MAML2, CRIM1, ZBTB18, SOX4, ATG12, NOM1, PRPS2, SWAP70, MAST4, TTYH2, PPFIBP1, APOBEC3C, CDC25A, EFHD2, U2SURP, NAF1, LIN54, PNRC1, F3, RGS2, KLHL24, TFDP1, CDC73,
CAV2, NCAM1, FGF2, TRIB2, CCNG2, DDX39B, ANKRD11, MPP7, AKT3, PSMB10, MKX, CCDC186, JAG1, TMEM74, MAN1A1, ALKBH8, HMGN5, TMEM33, IFITM1, PPP3R1, HS6ST2, AP4S1, TSR1, HYPK, NBPF10,
PDXK, COL12A1, DDIT4, SNRNP48, CCN3, SEMA3A, GDF15, FOLR1, SMCHD1, NRIP1, FNDC3B, SNTB1, IMPA2, PHF19, DBF4, H4C3, DICER1, SYTL2, DUSP6, RRP15, DNER, AVEN, TPI1, NPM3, FAM76B,
BRIX1, ZBTB20, MAP2, EREG, SMIM14, PLEKHB1, ANKRD36B, CPA4, SAT1, ARL4C, MAMDC2, TP53INP1

Gene set: 16510598-Table1
Study: PMID:16510598
Link: http://genesigdb.org/genesigdb/signaturedetail.jsp?signatureId=16510598-Table1
